# cyclin binding

Organism: Drosophila melanogaster
Source: Gene Ontology annotations
Aspect: molecular function
Evidence codes: IMP mutant phenotype; IPI physical interaction; TAS traceable author statement

Binding to cyclins, proteins whose levels in a cell varies markedly during the cell cycle, rising steadily until mitosis, then falling abruptly to zero. As cyclins reach a threshold level, they are thought to drive cells into G2 phase and thus to mitosis.

Genes annotated directly (5):
- ago (archipelago): enables, TAS PMID:14616073
- Cdk12 (Cyclin-dependent kinase 12): enables, IPI with CycK PMID:20952539
- Cdk4 (Cyclin-dependent kinase 4): enables, IPI with CycD PMID:10970847; IPI with CycD PMID:8930898
- Eip63E (Ecdysone-induced protein 63E): enables, IMP PMID:10772789
- Z600 (Z600): enables, IPI with CycA PMID:17431409; IPI with CycE PMID:17431409

Identifier: GO:0030332
Parent terms: is a protein binding
